# sulfite oxidase activity

Organism: Homo sapiens
Source: Gene Ontology annotations
Aspect: molecular function
Evidence codes: IBA biological aspect of ancestor; IDA direct assay; IEA electronic annotation; TAS traceable author statement

Catalysis of the reaction: H2O + O2 + sulfite = H2O2 + H+ + sulfate.

Genes annotated directly (1):
- SUOX (sulfite oxidase): enables, IDA PMID:23163752; TAS PMID:9428520; IEA; IBA

Identifier: GO:0008482
Synonyms: sulphite oxidase activity
Parent terms: is a oxidoreductase activity, acting on a sulfur group of donors, oxygen as acceptor
